nonphotosensitive trichothiodystrophy 8
Xenopus tropicalis, Alliance of Genome Resources disease annotations

A nonphotosensitive trichothiodystrophy that is characterized by brittle hair and nails and scaly skin, accompanied by failure to thrive, microcephaly, and neuromotor developmental delay that has material basis in compound heterozygous mutation in the AARS1 gene on chromosome 16q22.

Identifier: DOID:0061023
Synonyms: TTD8
Parent terms: is a autosomal recessive disease; is a nonphotosensitive trichothiodystrophy
Evidence codes: IEA electronic annotation

Associated genes (1):
- aars1 (alanyl-tRNA synthetase 1): implicated via orthology, IEA based on AARS1 (Hsa)
